# PMC7930333-Table 1.XLSX-Exp 1-2 Up-Regulated genes-Unnamed 15

Organism: Homo sapiens
Source: Enrichr library Rummagene signatures
Set type: gene sets mined from supplementary tables of open-access papers
Resource: https://rummagene.com/

Labelled up (176):
SULF2, LRRN3, RDH10, FAT4, ARRDC4, MGARP, PRSS23, APOD, EFHD1, CDH10, GATA6, DTX4, ADM, ADRA2A, SLIT3, FMOD, PODNL1, COL12A1, BRINP1, ASPN, GDF15, TENM2, PPP1R14A, LUM, CCL2,
ABCA8, EFEMP1, ABCA1, DKK2, COL15A1, FAM20A, CHAC1, STAT4, SESN2, B3GALT2, EDIL3, ECM2, AQP1, RCAN2, NUPR1, IL20RB, SLC22A15, WNT5A, HSPA4L, VGLL3, ROR1, TNFSF4, C3, CDKN2B, SELENOP,
ASS1, EGR2, BEX4, LRIG3, GLS, FIBIN, ACTA2, SLC46A3, TM4SF20, NUAK1, IFI27L1, IFIT1, LOXL4, ZMAT3, CEMIP, STMN2, THBS3, GRAMD2B, SUGCT, SPATA18, VDR, HMCN1, SERTAD4, RHOBTB1, SLC7A11,
CPE, PAPPA, STAC, MFAP5, IGFBP3, SGCD, ACKR3, RASSF2, PNRC1, COL8A2, IFI27, PLSCR4, TPD52L1, MME, FBN2, TRIB3, TNFRSF11B, STC2, DHRS3, DDIT3, CLIC3, ALPK2, LMCD1, HHAT, JAM2,
CAVIN2, CEACAM21, SYNPO2, PDPN, GABARAPL1, HAPLN1, TSC22D3, CDKN2A, ABHD4, PCK2, CYP1B1, CNN1, AK4P3, NCOA7, PGRMC2, GASK1B, RGCC, THBS2, RARRES2, FNDC1, PPL, AK4, LRRN4CL, PTX3, AMIGO2,
IL6, ANGPT1, DAAM2, NNMT, DRAM1, FTH1, KCNE4, CH25H, PDGFRL, LURAP1L, USP53, SERAC1, ABCA5, TXNIP, IGDCC4, ITGBL1, ADGRD1, COL11A1, STAT1, DPP4, GABARAPL3, MEST, PDGFD, IFIT1B, DEPTOR,
DDIT4, IFI27L2, SFRP2, CCN4, CDKN1A, MYL9, FBXO32, MAMDC2, TUFT1, C1S, CTH, COL8A1, PODN, ADAMTS5, GPC4, COL4A1, TMEM119, MKX, CSTA, HSPB3, ITGA11, LIMCH1, ACVR2A, CEBPD, TNS3,
PRSS12

Study: PMC7930333
